Organism: Homo sapiens
Source: Alliance of Genome Resources disease annotations
Evidence codes: IAGP association of genotype and phenotype

Associated genes (1):
- F10: implicated, IAGP PMID:22008904; IAGP PMID:2790181; IAGP

Disease: factor X deficiency
A blood coagulation disease that is characterized by the partial or complete absence of factor X activity in the blood.
Identifier: DOID:2222
Synonyms: congenital factor X deficiency; congenital Stuart factor deficiency; F10 deficiency; F10-related disorder; factor X deficiencies; Stuart-Prower deficiency
Parent terms: is a autosomal recessive disease; is a hemorrhagic disease; is a Inherited Blood Coagulation Disease; is a Coagulation Protein Disorders
